GO term: group II metabotropic glutamate receptor activity
Species: Bos taurus
Database: Gene Ontology annotations
Description: A G protein-coupled receptor that is activated by trans-1-aminocyclopentane-1,3-dicarboxylic acid (t-ACPD) and inhibits adenylate cyclase activity.
Identifier: GO:0001641
Parent terms: is a adenylate cyclase inhibiting G protein-coupled glutamate receptor activity
Aspect: molecular function
Evidence codes: IBA biological aspect of ancestor; IEA electronic annotation

Genes annotated directly (1):
- GRM2 (glutamate metabotropic receptor 2): enables, IBA; IEA
